Organism: Caenorhabditis elegans
Source: Alliance of Genome Resources disease annotations
Evidence codes: IEA electronic annotation

Associated genes (1):
- ten-1 (EGF-like domain-containing protein;Teneurin-1;Tox-GHH domain-containing protein): implicated via orthology, IEA based on TENM4 (Hsa)

Disease: essential tremor 5
An essential tremor that has material basis in heterozygous mutation in the TENM4 gene on chromosome 11q14.1.
Identifier: DOID:0111432
Synonyms: ETM5; hereditary essential tremor 5; TENM4-RELATED CONDITION
Parent terms: is a autosomal dominant disease; is a essential tremor
